# Fanconi syndrome

Organism: Drosophila melanogaster
Source: Alliance of Genome Resources disease annotations
Evidence codes: IEA electronic annotation

A renal tubular transport disease of the proximal renal tubes characterized by glucosuria, phosphaturia, generalized aminoaciduria and HCO3 wasting.

Associated genes (3):
- mgl (Megalin): implicated via orthology, IEA based on Lrp2 (Mmu)
- Ctns (Cystinosin): implicated via orthology, IEA based on Ctns (Rno)
- Hnf4 (Hepatocyte nuclear factor 4): implicated, CEA (M{UAS-Hnf4.R167W}unspecified) PMID:31875549 | implicated via orthology, IEA based on Hnf4a (Mmu)

Shown not to apply (1):
- Hnf4 : not implicated, CEA (M{UAS-Hnf4.R171W}unspecified) PMID:31875549

Further genes annotated to more specific terms (1):
sicily

Identifier: DOID:1062
Synonyms: adult Fanconi anemia; adult Fanconi syndrome; congenital Fanconi syndrome; De Toni-Debre-Fanconi Syndrome; deToni Fanconi syndrome; Fanconi-de-Toni syndrome
Parent terms: is a syndrome; is a renal tubular transport disease
Child terms with annotated genes: Fanconi renotubular syndrome 4 (1); Fanconi renotubular syndrome 5 (1)
